# Radiologically isolated syndrome

Organism: Homo sapiens
Source: DisGeNET, all sources
Class: Disease or Syndrome

Score below 0.1, mostly text-mined (8):
- NEFL (neurofilament light chain)
- CHI3L1 (chitinase 3 like 1)
- CISH (cytokine inducible SH2 containing protein)
- CSF2 (colony stimulating factor 2)
- GRN (granulin precursor)
- LAMC2 (laminin subunit gamma 2)
- MTR (5-methyltetrahydrofolate-homocysteine methyltransferase)
- RASL12 (RAS like family 12)

UMLS: C4324721
